Organism: Drosophila melanogaster
Source: Alliance of Genome Resources disease annotations
Evidence codes: IEA electronic annotation

Associated genes (1):
- Nubpl (NUBP iron-sulfur cluster assembly factor, mitochondrial): implicated via orthology, IEA based on NUBPL (Hsa)

Disease: nuclear type mitochondrial complex I deficiency 21
A nuclear type mitochondrial complex I deficiency that has material basis in homozygous or compound heterozygous mutation in the NUBPL gene on chromosome 14q12.
Identifier: DOID:0112088
Synonyms: MC1DN21; NUBPL-RELATED CONDITION
Parent terms: is a autosomal recessive disease; is a nuclear type mitochondrial complex I deficiency
